Organism: Homo sapiens
Source: miEAA, miRBase Seed family mature

microRNAs (1):
hsa-miR-3920

microRNA set: CUGAUUA
